vacuolar proton-transporting V-type ATPase, V1 domain
Gallus gallus, Gene Ontology annotations

The V1 domain of a proton-transporting V-type ATPase found in the vacuolar membrane.

Identifier: GO:0000221
Synonyms: vacuolar hydrogen ion-transporting ATPase V1 domain
Parent terms: is a proton-transporting V-type ATPase, V1 domain; part of vacuolar proton-transporting V-type ATPase complex
Aspect: cellular component
Evidence codes: IBA biological aspect of ancestor; IEA electronic annotation; ISS sequence or structural similarity

Genes annotated directly (4):
- ATP6V1B2 (ATPase H+ transporting V1 subunit B2): part of, IBA; IEA
- ATP6V1H (ATPase H+ transporting V1 subunit H): part of, IEA; IBA
- ATP6V1A (ATPase H+ transporting V1 subunit A): part of, IBA; IEA; ISS
- ATP6V1G1 (ATPase H+ transporting V1 subunit G1): part of, IBA; IEA

Genes annotated directly: part of, IBA (5):
ATP6V1G3, ATP6V1C2, ATP6V1C1, LOC776719, ATP6V1E1
